# rectum

Organism: Drosophila melanogaster
Source: Alliance of Genome Resources curated wild-type expression

Posterior-most portion of the alimentary canal, terminating in the anus.

Genes expressed here (4):
- byn (brachyenteron): (adult stage, in situ reporter) PMID:33213520
- Lgr3 (Leucine-rich repeat-containing G protein-coupled receptor 3): (adult stage, RT-PCR) PMID:25064813
- Lgr4 (Leucine-rich repeat-containing G protein-coupled receptor 4): (adult stage, RT-PCR) PMID:25064813
- otp (orthopedia): (adult stage, in situ reporter) PMID:33213520

Further genes annotated to more specific terms (72):
AMPdeam, ap, arm, AstA, bab1, CG10657, CG12268, CG12746, CG13082, CG13284, CG14107, CG17121, CG17786, CG31871, CG32354, CG34375, CG3588, CG43366, CG4702, CG7299, CG7567, CG9411, chas, crb, Cyp18a1,
Delta, dpy, Dr, dsb, dsx, dsx-c73A, Dys, EcR, eve, fkh, Gdap1, Hexo1, hh, hry, hui, kcc, knrl, Lgr1, mfas, mthl9, mys, NC2beta, NKCC, Nmdmc, OtopLb,
Plod, Rab23, ringer, RpL3, RYa, Sarm, spir, spz, Srrm1, tkv, Tmhs, tnc, trn, Tsf2, tsh, Vha100-2, Vha26, Vha44, Vha55, VhaAC39-1, Wnt4, yin

Identifier: FBbt:00005756
Parent terms: is a gut section; part of hindgut
Child terms with annotated genes: embryonic/larval rectum (15); adult posterior hindgut (11); embryonic rectum (50); anus (12)
